# PMC7616986-EMS181817-supplement-Supplemenatry_tables.pdf-386-TCF7L1_TCF7L1

Organism: Homo sapiens
Source: Harmonizome dataset Rummagene Transcription Factor Associations 2026
Set type: transcription factor
Association: gene-transcription factor associations from automated text-mining of biomedical literature
Measurement: association by text-mining

Genes (19):
- BOLA2 (bolA family member 2)
- FBRSL1 (fibrosin like 1)
- FOXRED2 (FAD dependent oxidoreductase domain containing 2)
- GHRH (growth hormone releasing hormone)
- H2BC14 (H2B clustered histone 14)
- HOXD3 (homeobox D3)
- INMT (indolethylamine N-methyltransferase)
- JADE1 (jade family PHD finger 1)
- PIGP (phosphatidylinositol glycan anchor biosynthesis class P)
- SGSM3 (small G protein signaling modulator 3)
- SPTSSA (serine palmitoyltransferase small subunit A)
- SUSD4 (sushi domain containing 4)
- TGIF2 (TGFB induced factor homeobox 2)
- THADA (THADA armadillo repeat containing)
- TMEM150C (transmembrane protein 150C)
- UGT2B4 (UDP glucuronosyltransferase family 2 member B4)
- XPO4 (exportin 4)
- ZC3H7A (zinc finger CCCH-type containing 7A)
- ZNF439 (zinc finger protein 439)

Study: PMC7616986
